# mitotic spindle

Organism: Nakaseomyces glabratus CBS 138
Source: Gene Ontology annotations
Aspect: cellular component
Evidence codes: IEA electronic annotation

A spindle that forms as part of mitosis. Mitotic and meiotic spindles contain distinctive complements of proteins associated with microtubules.

Genes annotated directly: located in, IEA (16):
- CAGL0I04422g
- CAGL0M13079g
- BMH1(B)
- CAGL0L06182g
- CAGL0M11968g
- CAGL0J11638g
- CAGL0K07111g
- KAR3 (Kar3p)
- CAGL0M07898g
- CAGL0I09064g
- CAGL0G02233g
- CAGL0D04394g
- CAGL0F06963g
- CAGL0L04752g
- CAGL0H07073g
- CAGL0I07029g

Further genes annotated to more specific terms (9):
- CAGL0E05720g
- CAGL0G01144g
- CAGL0J05346g
- CAGL0K08866g
- CAGL0J01089g
- CAGL0H07535g
- CAGL0D04620g
- CAGL0H09438g
- CDC48 (AAA family ATPase CDC48)

Identifier: GO:0072686
Parent terms: is a spindle
Child terms with annotated genes: mitotic spindle astral microtubule (2); mitotic spindle pole (1); mitotic spindle midzone (12); mitotic spindle microtubule (3)
